# Cholesterol Gallstones

Organism: Homo sapiens
Source: Harmonizome dataset DisGeNET Gene-Disease Associations
Set type: disease
Association: gene-disease associations curated from genetic association studies
Measurement: genetic association by data aggregation from genome-wide association and other genetic association studies

Gallstones composed primarily of cholesterol, usually about 2-3 cm in length with an oval form and a yellow or green/brown color. (Human Phenotype Ontology, HP_0011980)

Genes (51):
NR1H4 ACAT2 SEC14L2 PRSS1 SPINK1 CFTR GUSB PLA2G1B PLB1 ABCA4 ABCG8 HIF1A PPARG RBP4 SIRT1 HNF1A CYP7A1 ABCG5 ADRB3 CCKAR NPC1L1 STAT5A SCP2 CLDN2 CYP27A1
ADIPOQ PLA2G6 NR1I3 ABCB4 APOE CPE PRKCB CTRC PPARGC1B SPP1 CCK YWHAZ APOB ATAD1 CYP8B1 ABCB11 CETP CLDN3 SLC11A1 PLA2G2A PPARGC1A UGT1A1 APOA1 XPR1 ESR1
STAT5B

Link: https://www.disgenet.org/browser/0/1/0/C0856727
